Organism: Mus musculus
Source: CellMarker 2.0
Tissue: Skin
Condition: normal

Marker genes (4):
- Pcdh12 (protocadherin 12): experiment (PMID 32234460)
- Ptpn6 (protein tyrosine phosphatase, non-receptor type 6): experiment (PMID 32234460)
- Th (tyrosine hydroxylase): experiment (PMID 35032503)
- β-III: experiment (PMID 35032503)

Cell type: Neuron, Skin
Cell Ontology: CL:0000540
Papers: Lidocaine Ameliorates Psoriasis by Obstructing Pathogenic CGRP Signaling‒Mediated Sensory Neuron‒Dendritic Cell Communication. The Journal of investigative dermatology 2022 (PMID 35032503) | Molecular Signature of Pruriceptive MrgprA3 + Neurons. The Journal of investigative dermatology 2020 (PMID 32234460)
